Organism: Arabidopsis thaliana
Source: Gene Ontology annotations
Aspect: biological process
Evidence codes: IBA biological aspect of ancestor; IEA electronic annotation

Genes annotated directly (4):
- AT3G07090 (PPPDE putative thiol peptidase family protein): involved in, IBA
- AT5G41560 (DET1 complexing ubiquitin ligase): involved in, IEA
- AT5G63460 (SAP domain-containing protein): involved in, IEA
- ALF4 (aberrant root formation protein): involved in, IBA

Further genes annotated to more specific terms (12):
- AT4G17410 (DWNN domain, a CCHC-type zinc finger)
- AT5G18650 (CHY-type/CTCHY-type/RING-type Zinc finger protein)
- AT5G27945 (Transducin/WD40 repeat-like superfamily protein)
- CCS52A2 (cell cycle switch protein 52 A2)
- CDC20.1 (Transducin family protein / WD-40 repeat family protein)
- CDC20.2 (Transducin family protein / WD-40 repeat family protein)
- CDC20.3 (cell division cycle 20.2, cofactor of APC complex-like protein)
- CDC20.4 (Transducin family protein / WD-40 repeat family protein)
- CDC20.5 (cell division cycle 20.2, cofactor of APC complex-like protein)
- DET1 (light-mediated development protein 1 / deetiolated1 (DET1))
- FZR2 (FIZZY-related 2)
- FZR3 (FIZZY-related 3)

GO term: regulation of proteasomal ubiquitin-dependent protein catabolic process
Any process that modulates the frequency, rate or extent of the breakdown of a protein or peptide by hydrolysis of its peptide bonds, initiated by the covalent attachment of ubiquitin, and mediated by the proteasome.
Identifier: GO:0032434
Parent terms: is a regulation of proteasomal protein catabolic process; is a regulation of ubiquitin-dependent protein catabolic process
Regulates: regulates proteasome-mediated ubiquitin-dependent protein catabolic process
Child terms with annotated genes: positive regulation of proteasomal ubiquitin-dependent protein catabolic process (13); regulation of anaphase-promoting complex-dependent catabolic process (9)
